Organism: Homo sapiens
Source: Enrichr library DisGeNET
Set type: genes associated with a disease
Resource: https://www.disgenet.org

Genes (111):
PPIA TSC1 TNFRSF11B STC2 HPT NAXE IL27 TNFSF11 ZMPSTE24 TERT COL2A1 MIR21 GADD45B JAK3 HLA-DPB1 GAS6 IL1B IL17A ASXL1 BTF3P11 IL1RN IL33 LAMA3 HLA-DRB1 CDKN2A
MMP13 MAPK3 LAMB3 CXCL13 YWHAE IL2RB TYRO3 JUP OSM IL7 ITGB4 VCAM1 MMP3 EGLN3 ATM IL32 CCR5 CASP3 TP53 TNF TBPL1 ACP5 COL7A1 EGLN2 TNFSF15
VIM MMP1 S100A9 PRTN3 RBM45 XIST SIRT1 WIF1 COMP MIR18A CXCL8 LMNA ODF1 IL1A H2AX DSP CTSB CRYGD PADI4 IL4 VEGFA MMP8 TERF2 PTPN22 TLR2
SLC22A4 CASP8 NOD2 ITGA2 CXCL10 PHC1 PLEC HSP90AA1 IL6 NOS1AP BRCA1 CPB1 CSF1 CTSK NFATC1 DMD CLEC5A MMP2 MPG LAMC2 CD68 ATP2C1 TET2 BCL2 CLEC1B
CD44 IL17D SH3BP2 SLC24A3 HLA-DMB MIR223 TIMP1 SF3B1 PAFAH1B1 CDKN1A TNFRSF25

Set: Skin Erosion
